# GSDMB

Organism: Homo sapiens
Source: miEAA, NPInter mature

microRNAs (2):
hsa-miR-214-5p, hsa-miR-486-3p
